Organism: Drosophila melanogaster
Source: Gene Ontology annotations
Aspect: biological process
Evidence codes: IEA electronic annotation

Genes annotated directly (1):
- Urod (Uroporphyrinogen decarboxylase): involved in, IEA

Further genes annotated to more specific terms (14):
Alas, CG3803, CG5532, Coprox, Cox10, FeCH, fh, HisT, Hmbs, Ho, Pbgs, Ppox, Uros1, Uros2

GO term: porphyrin-containing compound metabolic process
The chemical reactions and pathways involving any member of a large group of derivatives or analogs of porphyrin. Porphyrins consists of a ring of four pyrrole nuclei linked each to the next at their alpha positions through a methine group.
Identifier: GO:0006778
Parent terms: is a tetrapyrrole metabolic process
Child terms with annotated genes: porphyrin-containing compound biosynthetic process (14); porphyrin-containing compound catabolic process (1); heme metabolic process (15); uroporphyrinogen III metabolic process (2)
